Organism: Homo sapiens
Source: Enrichr library Rare Diseases GeneRIF ARCHS4 Predictions
Set type: genes associated with a disease
Resource: https://www.ncbi.nlm.nih.gov/gene/about-generif

Genes (200):
ACOD1, ACSL1, ADA2, ADAM8, ADGRE2, ADORA2A, AMPD3, AOAH, AP5B1, APOBR, AQP9, ARAP1, ARHGAP27, ARHGAP30, ARRB2, BCL3, C1QA, C1QC, C3AR1, C5AR1, CASP5, CCL3L3, CCR1, CCR5, CCRL2,
CD163, CD274, CD4, CD40, CD48, CD53, CD68, CD86, CEBPB, CLEC4E, CSF1R, CTSH, CTSS, CTSZ, CXCL16, CXCL3, CYBA, CYTH1, CYTH4, DHX58, EFHD2, EHD1, ELF4, ELL, EMILIN2,
EPSTI1, FCER1G, FCGRT, FGR, FMNL1, GBP2, GMIP, GPR132, GPR84, GPSM3, GRAMD1A, GRN, HCK, HCLS1, HELZ2, HLA-A, HLA-B, HLA-DRB1, HLA-E, ICAM1, IER3, IFI30, IFI35, IFIH1, IFNGR2,
IL10RA, IL15RA, IL1B, IL1RN, IL27, IL4R, IL6R, IRAK2, IRF1, IRF5, IRF7, IRF9, ISG20, ITGAX, LACTB, LAP3, LAPTM5, LCP1, LCP2, LGALS9, LILRA6, LILRB1, LILRB2, LILRB3, LILRB4,
LILRB5, LITAF, LSP1, LYN, MAN2B1, MAPKAPK2, MGAT1, MMP19, MOB3C, MPEG1, MSC, MX2, MYO1G, MYO9B, NCF1, NCF1B, NCF1C, NCF2, NFKB1, NFKB2, NFKBIE, NINJ1, NIPAL4, NOD2, NPL,
OAS1, OAS2, OASL, OGFR, OSCAR, PARP10, PARP12, PFKFB3, PIK3AP1, PIK3R5, PILRA, PIM3, PLAUR, PLEKHO1, PLEKHO2, PPP1R18, PRKCD, PSAP, PTAFR, PTGS2, PTPN6, RAB7B, RASSF5, RELB, RHOG,
RNF19B, RPS6KA1, SBNO2, SECTM1, SERPINB2, SIGLEC1, SIGLEC9, SIRPA, SLAMF1, SLAMF7, SLC15A3, SLC2A6, SLC43A2, SOCS1, SOCS3, SOD2, SPHK1, SPI1, SQOR, SRC, STAT5A, STAT6, STK40, STX11, STXBP2,
SUSD6, TAP1, TBXAS1, TCIRG1, THEMIS2, TICAM1, TLR2, TLR8, TMEM127, TNF, TNFAIP2, TNFAIP8, TNFRSF14, TNFRSF1B, TNIP1, TOM1, TRAF1, TRIM25, TYMP, TYROBP, UNC93B1, VASP, VAV1, WAS, ZC3H12A

Gene list: Erythema nodosum familial
